Compound: [L-TYR8]CYN 154806
Species: Homo sapiens
Database: DGIdb

Targets (5):
- SSTR1 (somatostatin receptor 1): inhibitor; GuideToPharmacology
- SSTR3 (somatostatin receptor 3): inhibitor; GuideToPharmacology
- SSTR2 (somatostatin receptor 2): inhibitor; GuideToPharmacology
- SSTR4 (somatostatin receptor 4): inhibitor; GuideToPharmacology
- SSTR5 (somatostatin receptor 5): inhibitor; GuideToPharmacology
